Set: PMC7769845-Table 3.XLSX-RFP HEK-293 cell-Gene EPHA3
Species: Homo sapiens
Database: Enrichr library Rummagene kinases
Study: PMC7769845
Set type: gene sets mined from supplementary tables of open-access papers
Resource: https://rummagene.com/

Genes (1990):
RAB5B, SET, ACAP2, TMEM14EP, UTP20, MRPL32, LACTB2, HSP90AA4P, CKAP2, SETD2, ANXA4, HINT1, NDUFS1, TAX1BP1, UBAP2, MAN1B1, DPP9, TRPS1, KIF20A, PMF1-BGLAP, ARHGEF2, METAP2, ISOC1, DDX3X, YWHAQ,
CCND1, ESYT1, ENY2, UFM1, ATAD1, RPS5, FARSB, WTAP, ATOX1, HNRNPUL1, TRAPPC5, UBE2G1, PALLD, TSC2, MRPL44, UBE3A, MYO5A, PPP1CA, VPS41, UTP3, AKAP9, DCTN6, HEATR5B, PDK3, PTCD1,
HNRNPA0, NUCB1, CSE1L, BANF1, PAIP2, CELF1, KDM2A, CDK5RAP2, PPT1, RPA1, TMEM14C, ZRANB2, NECAP1, DNAJB1, NAE1, CHD8, MED24, IMMT, ERAP1, MDM2, PPM1G, DDX41, BRCC3, MTM1, SNTB2,
ADK, GART, ATP2A2, TALDO1, LRRC47, GSTP1, TAGLN2, NCBP1, CEBPZ, NRBP1, SRPRB, GTSE1, MRPS23, RNASEH2C, NDUFS7, SRP14, MBD2, SF3A1, ATAD2, RAB3GAP2, SAP30, ATP6AP1, ADI1, CPSF2, PSMC5,
ETFA, APAF1, IARS2, APOOL, MED1, MRPL33, GOT2, HNRNPU, PSME1, DENR, TLE4, CTSV, AAMP, PMPCB, MSH2, RRAS, GLTP, HIGD2A, LGALS1, BLMH, HSP90B1, GTF2B, LMAN2L, TUT1, GNS,
PTGES2, COQ7, NUDT21, DHCR24, IQGAP3, DDX42, NEK9, SCFD2, RDX, PSMA6, USP5, TIMM44, GANAB, EIF2B3, THOC5, FRG1, GNA13, AP3D1, APPBP2, FLI1, PSPC1, RPLP1, PTP4A2, FUBP3, MED10,
PTGR1, CSNK2A1, RHEB, SUMO3, NCAPG, WNK1, POLR1C, UBA3, COX7A2P2, SEC61B, CDC42BPB, NUP62, CHMP1A, IMPA2, ANO6, SUB1, ACADL, ACTR2, SRPK1, PITRM1, STK4, COX4I1, PRIM1, PRPF19, EED,
ACIN1, VPS45, GATAD2B, HNRNPAB, MVD, PRPSAP2, UTP6, NCOR2, SPAG9, FSCN1, STUB1, HNRNPM, IPO5, STAM2, DHX8, PARP2, BAX, TEX10, ALCAM, SHCBP1, VMA22, RPS9, PDCD6IP, KDELR1, POLR2B,
NUP54, ELP3, MRPS21, GPATCH8, UFC1, OXCT1, TTC39B, EIF1AX, RSRC2, SLC25A11, LARP1, PABPC3, CLK3, DMAP1, ANP32A, PCBP1, EIF2S1, ETNK1, HAUS5, BAIAP2, CLNS1A, PSMB4, GPHN, ARID1A, RIOK2,
CCS, AP1B1, SEC13, PRP4K, CPPED1, SEC62, REEP3, MRPS24, PHIP, EIF3K, CST3, AURKA, NCOA2, LAP3, ZC3H15, MTHFD1, GOSR1, ABCB7, OSBPL2, PTPN12, LMNB1, RAN, GORASP2, DTYMK, MAK16,
YWHAG, OGFR, GOLGA7, ISY1-RAB43, STK10, TRMT5, DHX33, KDELR2, UBL5, GRK6, IPO8, ASH1L, RPL8, CALM3, DAD1, MRPL10, MAP3K7, CREB1, STIM1, THOC7, CNN2, PRPF38A, ALAD, PRCC, BIRC6,
GNL3, AP2A2, RHOC, UBE3C, MRPS18B, BUB1B, ATP6AP2, RPL22L1, CMTM7, NDUFV1, PSMC4, SMS, SYNGR2, MAP2K3, PIP5K1A, NOP14, EIF2S2, HELLS, ARFGAP3, HIP1, PABPC4, POLE, MRPS25, NAP1L1, DUT,
NISCH, DNAJB6, GMDS, CDC37, CC2D1A, KIF11, S100A4, TXNDC5, CLK1, DNAJB11, PSMB1, EVI5, LEMD2, HECTD3, DDOST, CPSF6, BPTF, PWP1, ST13P5, RAE1, PRDX3, TMEM33, PHLDA3, UGP2, CHD1,
TWSG1, PUS1, PRKAA1, ACBD3, GRHPR, NOM1, FKBP8, DCP1A, ARHGAP10, NIT1, TRIP11, GBE1, MOGS, HSPA9, ARFGAP2, ELOVL5, ARPP19, SPECC1, CDC23, UCHL3, RANGAP1, UPF1, MRPS15, UBP1, AGA,
AAAS, MRPS27, ARL8B, GPD2, SNRPB, EZR, GNAS, S100A13, COPS8, MAN2B2, CLCC1, NSDHL, GUSB, PHAX, FBXO22, EIF4A2, FLII, IRF2BP1, GLUD1, IMPA1, MRPS5, PSMB6, POM121, OSBPL8, GALK2,
IVD, PRPF6, BCAP31, ELOVL1, NT5C2, PNKP, LRRC8C, COPS5, ETHE1, ADAM10, SKIC2, NQO2, HMGCL, PARK7, UBE2R2, CPSF3, TIMP1, PSME2, CWC22, MAPK3, COASY, ZMPSTE24, EEF1E1, PPP1R2P1, FBL,
SURF1, NDUFA2, TOMM7, TRIM33, INPPL1, UPRT, PIGT, ORC5, XRN1, DDX52, CHCHD3, ATF7IP, POM121C, IBTK, SEC31A, PEX5, DERL1, RAB8B, ROMO1, TMEM50B, ASH2L, TSR1, RPL27A, XPNPEP1, PSMB3,
ACADSB, NOTCH2, GGA2, CRTAP, P4HB, PHF5A, DDTL, EIF1, VPS33A, PSMA7, PANK4, RFC3, PPP1R2, PDXK, NUP188, NOB1, RAB32, MRPL55, ABCC4, PLEKHG3, NUFIP2, NUMA1, TXNDC17, EHBP1L1, NDUFA12,
UPF2, TCOF1, USP8, FTSJ3, PTPRA, FHOD1, OXA1L, FBXO28, EIF1B, PURA, PIK3C2A, SLC25A12, IDH2, SLC16A1, GNB1, COX6C, MNT, MAOA, SCPEP1, POLR1F, PLOD3, UBE2C, MTMR3, WASF2, PDS5B,
ARSB, CRYZL1, ERP29, PFKP, SMC5, NOL7, FLOT1, CELF2, MRPL15, KLF13, ZC3H11B, MYADM, SYNJ2, MRPL28, ERP44, ESF1, PPP1R7, BIN1, GPS2, VTI1A, ASAH1, POLR3B, CETN2, RPS11, CWC15,
SNRPC, MTX2, RAB5A, PLEKHO2, RUFY1, MAD2L1BP, SEC24D, LMNA, CDK4, BMS1, SERBP1, SPR, VPS13C, RPS6KA1, INTS6, GDI1, SLC35B1, COMMD8, KCNAB2, ALDH9A1, TLE3, DEGS1, BCL2L13, RHOB, HIBADH,
CTSZ, RAB5C, UBL7, STT3A, MED12, RRP1, GLRX3, DNMT1, AP4B1, AUP1, GYS1, KLHL9, WDHD1, CTCF, PREB, ASL, RICTOR, PSMB10, NUCLEOLIN, STAT1, MBD3, EIF3L, ANXA5, SWAP70, DCTPP1,
AP3M1, ANP32CP, DNTTIP2, ATP6V0A1, MED14, AAK1, EXOC7, PRDX4, NOL8, PSMA2, PRPSAP1, OGT, ARL8A, BSG, DDX6, DLAT, TRA2A, ADSL, RAB3GAP1, SYVN1, AGPAT4, EIF4E, VTI1B, CLTB, ITGB5,
RCN2, MCM3AP, NUDT16L1, CD2BP2, ANXA6, SMCHD1, SSBP1, MPHOSPH10, POLR3A, ANKHD1, VPS35, TTC1, PTGFRN, RAD54L, SBDS, EP300, SEC16A, MRPL43, KIF23, NDUFB11, CNOT8, RAD51, PCM1, NDUFA9, CHUK,
RTN3, CIAO1, PPP6C, GLB1, ZYX, URB1, RNF2, STAT3, FUBP1, GALNT2, ISY1, MAP2K1, ATG2B, HMGB2, HSPA8, HSP90AB3P, THOP1, STIP1, TEX264, TMEM131, THUMPD1, PSMA1, MRPL17, BUB3, RABGAP1,
SF1, CLP1, EBNA1BP2, RWDD1, TBL3, LXN, NGDN, AEN, NCKIPSD, DCTN4, GNL1, RAD50, NAP1L4, TMEM59, LUZP1, SRRT, SART1, COX7A2, LONP1, CDK9, GNG12, GRAMD4, ASPSCR1, TBCB, TXNDC12,
PLK2, YEATS2, DIDO1, CALR, CEPT1, RBBP5, STRN, DDX27, SUMO1, PDLIM2, ADAR, PRPF31, SEC23IP, PTGR3, CAPZB, TMX1, CAST, PDCD10, NSMCE1, SNX18, RBX1, DBI, LRPPRC, VPS4B, SNX4,
NDUFA8, TOR1A, MED28, YIF1A, POP4, PPIF, MDC1, POLR2C, SURF6, PCYOX1L, CNOT3, CDK5, ATR, PBK, HCFC1, CAPRIN1, JMJD1C, DNAJC9, LSS, COQ5, DDT, PCYOX1, IFI35, HDGF, PGM1,
NUP93, NIF3L1, UBE2M, TMEM14DP, ALKBH5, ARHGAP5, TMF1, SRI, MECR, MELK, PREPL, FIP1L1, CSTF3, GNE, CHMP1B, RPL18, FTH1, EFHD2, DGCR8, RBBP6, INTS3, SUCLA2, COXFA4, EIF4G2, CDC27,
MBNL2, AHCYL1, SLC44A2, GCC2, RPIA, SLC6A6, UBXN1, MLF2, CD81, KPNA1, SEC61A1, CD151, ACBD5, TMED9, CUTA, EPS8, ORMDL2, SUN2, CLTC, ZFX, PELP1, SH3GL1, MSN, RSF1, RPS6KA4,
SYMPK, GLOD4, SAP30BP, ASCC3, SLC33A1, CCDC124, EIF3E, UBE2F, LRP1, ABCF3, MDH1, FEN1, MARK2, NUP50, SMARCB1, PFN1, KRTCAP2, CSTF1, NAA11, PRDX2, ELL, PRPS2, PPIL1, PSAP, SEPHS1,
RPS14, SSRP1, HSPH1, OXR1, MFN2, CDK2, TRA2B, FAM3A, OSBPL11, DNAJA1, PPP1R12C, ACOT9, GDI2, CUL2, TGOLN2, ARHGDIA, CLPP, GUK1, CTNND1, ZMYM2, CNIH4, IRS2, VMA21, OCIAD1, CYP20A1,
HEXIM1, PCNT, DAPK3, RUVBL2, POLR1A, ZMAT2, PDIA4, IFITM2, ARPC4, PIAS1, B2M, COX5B, ANP32B, SPCS3, ABHD5, YME1L1, PPP2R5D, INPP5F, LSM4, ECM1, PTCD2, DPM1, UBR4, SNX17, HSP90B2P,
RPN1, DNAJB12, SOS1, CUL4B, RIF1, DDB1, SPAST, SLC25A5, REEP5, ACAD9, OAT, TAP1, RACGAP1, VAMP4, COPS6, ARF4, NUB1, LARP4, LDHA, TUFM, CYB5B, RPS15A, TOLLIP, SDHB, WDTC1,
CYLD, NDUFS8, PDHA1, NUBP2, EIF2A, INTS4, TM9SF4, EIF3I, NCOR1, EEA1, ZC3H11A, MRPL14, ST13, ZMAT3, CREG1, UQCRC2, SPG21, SMAP1, OPA1, CKAP4, CYB5R3, PCYT2, ETV6, FILIP1L, PIK3CB,
ATP6V0D1, DKC1, PLOD1, EFR3A, TYMS, CYB5R1, NDRG1, ETF1, BRI3BP, TAF9, ACSF2, KIF22, TMED3, CDC73, SUGT1, MAPKAPK2, QRICH1, FRMD8, MRPL41, SDHA, HSD17B10, ITGAV, SLC25A10, NAPG, CAPN2,
ILK, VAT1, SMARCC2, HMOX1, EHD4, BIRC5, VMA12, SMCR8, NDUFB5, CYC1, COMMD9, AFG3L2, ODC1, PMF1, INTS7, PCBP2, SMG8, PGM2, NCSTN, FEZ2, COPS3, RPL30, PPP1R2B, TXNL4A, PCDH7,
PQBP1, CTSD, TPT1, XRN2, GSTO1, SDF2L1, PWP2, NUP88, SRA1, UBA2, HSP90AA1, PEBP1, TPD52L2, BPNT2, TAOK1, CNPY2, DHRS7, MRPL52, COMMD2, UQCRQ, LAPTM4A, ANKRD13A, USP4, ANKMY2, GCLC,
TSEN34, CTBP2, SGTA, DCUN1D5, ZC3H7B, TRAP1, DDX54, TCIRG1, BLTP3B, CSNK2A3, XPO1, MYO1C, RAPGEF1, CAPG, SHMT2, PSEN1, TBCE, DNAJA3, SMG7, TMEM109, ACO1, HNRNPD, NFAT5, MSH6, PDCL,
DDX20, HDAC4, NSUN2, TRIM3, DIABLO, IPO9, CKAP5, PPAT, UBA1, MAP2K7, GTPBP1, TMOD3, NOL9, LAMC1, ARL1, DDX31, QDPR, ECT2, ERCC6L, SDF4, NIP7, AHCY, PRPS1, TIMELESS, SYNE2,
PRDX1, GPX1, AP1G1, RPS6KC1, WBP2, HSPA4L, SLC25A17, SCYL1, WDR82, RPL26, MRPS14, ORC4, ZYG11B, PRDX6, PIGU, PDE12, SMAD4, PGK1, RRM1, CCDC9, INTS2, BCL2L1, TRAF1, HK1, NDUFA3,
PRPF8, AIMP1, ACAT1, PRPF4, RAB8A, LRWD1, BLVRB, MPP1, SMG1, AGFG2, PREP, SETD1A, RSU1, RER1, PSMF1, TRIOBP, ATM, NDUFC2, DYNC1H1, TMEM160, SBF1, TLK2, PFAS, CBFB, LIN7C,
FRMD8P1, CNPY3, YTHDF3, TLN1, ANKHD1-EIF4EBP3, DOCK1, LRRC8A, CRNKL1, ERGIC3, NCAPD2, ABCF2-H2BK1, POLD3, RIOK1, MTPN, TPX2, IFRD1, PRKAR2A, NRF1, PSMB2, EPHX1, RBM33, UCK2, PITPNA, PPP1R10, CCNT1,
UQCR10, SAMHD1, SPTLC2, RAB31, PSMD8, ANKRD17, ELAC2, CTDP1, SLC25A1, FNDC3B, ORC6, NOP10, PHF10, SIGMAR1, MTR, PEPD, BTF3, DDX18, SH3KBP1, SLIRP, HPCAL1, LAS1L, POGZ, PSME3, TOMM20,
UBA5, DGUOK, CUX1, RPL13A, PHF23, BYSL, CSNK1D, COQ9, DDX17, MRPS22, GRPEL1, NHP2, SMARCC1, VDAC3, DIP2A, UBE2A, RAVER1, DHPS, TRIP12, RNPEP, CCT8, PLXNB2, EXOSC9, AK2, DNAJC13,
VPS25, PGLS, SNRNP70, PRIM2, AKAP8, RRAGA, LMAN2, PHGDH, TTK, AIP, SETD3, GATAD2A, NUDCD1, RALA, CASC3, CTSL, GFPT1, REXO4, PPP2R5A, ARAP1, GTF3C5, DDX1, PROCR, AGPS, TBK1,
DCPS, UBL3, FLNA, GFM1, USE1, CPT1A, RBM10, COX15, NUP155, UTP14A, FIBP, SMNDC1, MAGT1, SLC25A3, DLGAP5, EEF1B2, POFUT2, TSFM, DYNLL1, PSMD13, MRPL11, COG2, SPAG7, DRAP1, MRPS7,
UTP14C, HSPA5, AP2M1, COPB2, ANKRD11, AP1S1, AVL9, HSPA4, CMPK1, ACP1, NACA, ASF1B, NAT10, ANAPC1, PLD3, SUMF1, LPCAT1, SEC23B, CASP7, LMAN1, KLC1, LY75, UBLCP1, MCTS1, MCM2,
CHMP4B, EML4, PPP4R2, LDLR, DDX24, POM121B, PPIL2, NCLN, HAX1, AKT2, DHX37, ME2, OXSR1, EIF4E2, CCT3, IK, SFPQ, TM9SF3, PRKACA, EEF1G, UBXN4, ATP1B3, VAMP8, S100A11, NAPA,
HTATSF1, SLC25A22, RPTOR, SOAT1, PPA1, DHX16, SF3B4, FAM162A, TBL1XR1, NME2, COPG2, TTC33, YPEL5, COPA, HSP90AB1, ARF6, COX5A, ALDH2, RPRD2, AQR, PLCG1, SIN3B, MED11, HOMER3, NOP16,
VAC14, SHC1, NDUFS6, TPR, ADNP, HSPBP1, PPA2, OTUD4, ACO2, WDR37, RPE, RAF1, CASP3, MPST, PDK1, LPGAT1, GLT8D1, GLG1, SYNJ1, ABR, LIMA1, RPS26P11, ATXN2L, POLDIP2, CDC40,
TMED4, APBB2, KIF18B, FKBP4, DENND4A, ATP1A1, MKLN1, RBPJ, TMEM214, HAGH, MOV10, SLC25A20, NDUFV2, POLR2E, SNAP23, KDM5C, DUS1L, GLUD2, CEP55, IDH3A, FARSA, STAU1, ITPR3, TRIP10, AIFM1,
SSBP4, ANKIB1, LRCH3, LATS1, RAPGEF2, COMMD10, GABARAPL1, DICER1, JUNB, RNF20, CHKB, NCAPH2, PUS10, EIF1AY, FBXO38, AGL, SF3B1, ACAA2, INTS1, SOD1, FYRD1, ATP6V1A, KIF14, LRRFIP2, RBL1,
MAPKAP1, PSMD3, CSTB, RALY, DNPEP, KATNA1, ATP6V1F, BRD3, UBN2, HERC4, CDIPT, MLEC, EIF4G1, TMEM43, WDR70, STK38, SLC7A5, EBP, FAM32A, FXR1, NUP214, NAB2, PTBP1, PUM2, PSMG1,
DPP3, PEX19, GSS, SIN3A, POMP, PACSIN2, PNP, GPN1, ADPGK, HMBS, TKT, CUL1, GTF2H5, NSMCE4A, SNRPD2, UBE2Z, TRIP4, GNB2, SMARCA4, UBE4A, STOM, DHX9, RPL32, PCNA, PAICS,
NFKB2, COPS4, NUTF2, RBBP4, HTATIP2, LSM14A, EXOC5, VPS18, CCNH, STEAP3, PCBD2, MEPCE, CTSA, AKAP11, BST2, CPD, NEDD4L, PCK2, CPT2, FTO, TFRC, OSBPL9, MRPL16, LRRK2, SPEN,
POLD2, STAM, EDF1, SCRIB, STAMBP, RBM5, PI4KB, EIF5, TIMM17B, TMX4, ATIC, ERLIN2, CDK6, UBA6, SDC1, ALDH7A1, VPS28, HACL2, DDX10, SCP2, PARP1, SLC38A1, MGAT2, GOPC, GBF1,
FAF1, TRNT1, UTP15, ERMP1, ACSL3, HEATR3, RPS19, ACAT2, GALNT10, RPAP1, EIF3B, PPP3R1, WDR6, TMEM97, HDLBP, PSMD9, PDE4DIP, HNRNPA2B1, FAM111A, GSN, RABGGTB, SNX5, TTLL12, LAMP2, SF3B2,
SEC23A, RBM19, NDUFB7, FNTA, SLC4A7, TBC1D23, CISD1, PTMS, CLINT1, RUVBL1, PTTG1IP, PPIL4, RIPK1, TBC1D22A, HAUS4, CTNNBL1, EXOC4, MDH2, GAMT, TRRAP, KIFAP3, KIF20B, TMEM65, SPAG5, NASP,
GPD1L, HIGD2B, CSTF2, NUP160, ALDOA, PHB1, PML, PLAU, RBM22, PRKCSH, WDR75, LETM1, KDM3A, PURB, SLC25A13, POFUT1, AFTPH, EXOSC3, TXNL1, ACTN4, GOLM1, WDR74, PSEN2, PSMG2, FUNDC1,
MBOAT7, MTCH2, PFDN4, MNAT1, NFIC, RPS24, HIRIP3, COX7C, RPUSD4, RBM42, DHX29, NANS, ENO1, DYNC1LI1, COG1, TRIM25, ETFB, SBNO1, SETDB1, POLD1, EDC3, CAND1, RBM6, NEDD1, ACOX1,
PIGK, UBR5, WDR43, TLN2, KRI1, MCM4, RCC1, EIF2B5, MRPL24, EIF5B, MR1, CALM1, SEC11A, ANAPC2, RFC4, AMFR, ERCC4, RPS21, PTRH2, CANX, PAPOLA, UBAP2L, CGGBP1, GLRX5, NDC80,
CLTA, WDR44, TMED10, ALG3, MAPRE1, SMC1A, MGA, NUP37, KIF2C, TXNDC15, RABGEF1, DOK1, CKS2, ACTR3, RTN4, TAPBP, DNA2, ACADM, GTF3C3, RPS27L, ATL3, NR3C1, SPECC1L, SMARCAD1, CNOT2,
FAM50A, USO1, LY75-CD302, VPS53, EXOC3, VCPIP1, COMTD1, CCT2, TUSC3, SCAF1, TSG101, CTTNBP2NL, RPS8, JAGN1, NME2P1, GPC1, GTF2E1, MRPL9, MRPS2, NFS1, DR1, NDUFA7, TFDP1, CALM2, MED22,
PCF11, UBE2D3, CEBPB, YTHDF2, NT5C, DNAJC3, MAN2A1, ADAM17, MATR3, GAK, EMD, CHM, PABPC1, NLN, U2AF1, TIMM17A, SNAP29, NME1-NME2, MFF, TRIO, RPS29, BMP2K, NOP56, GPX4, DHX38,
ESD, UBE2J2, COMMD3, PLSCR1, NDUFS5, CAPNS1, SEL1L, SCAMP2, CAPN1, RFC1, CD9, NACC1, MRPS30, EYA3, POLDIP3, FKBP2, LASP1, ASPH, MYO1E, ATP13A1, IMP4, MRPL45, RRM2, FRYL, PGM3,
MED17, TSPAN4, MLKL, NUDCD3, SUCLG1, SLC38A2, MRPL51, LARP7, ITGB1, RPS26, PRKAR1A, FADS2, VAPA, TUBGCP2, MVP, PDIA3, POLR1D, BAK1, ANAPC4, TRAPPC2L, INTS12, EXOSC10, CAV1, TRIM26, UNC45A,
UROD, PPIC, HSD17B12, GSTM2, HYOU1, PSMA3, PTPN9, PLAA, KIF1B, RASA3, GTF2A1, PI4K2A, RCOR1, SDAD1, DPM3, HERC1, HSD17B11, SPIN1, PDPK2P, MRPL22, TNS3, GALK1, RELA, PPFIBP1, EIF4H,
GMPPA, COTL1, TSPO, VPS26B, PLBD2, CHMP4BP1, KIF1C, STX12, PPIG, IFITM3, SRP72, CD44, PLCB3, LDLRAP1, ATP6V1C1, POLR2A, WBP4, SLC39A7, CORO1B, WAC, NXT1, SNX3, EIF4A1, CAD, THOC6,
MTAP, RANBP9, TCP1, ERH, RBBP7, TRIM47, DOHH, PPP5C, CNDP2, PIGS, CEP170, PGS1, SUZ12, MYL6, HMGA1, MTHFD2, ASB6, SETSIP, COG8, USP14, PRPF38B, SMAD2, WIPI2, NOL11, CSTF2T,
RNASEH2A, VAPB, OGDH, DOCK11, GABARAP, YWHAE, FGFR1OP2, CNOT10, EXOSC7, MASTL, PNPT1, PYGB, WDR3, CSNK1A1, IMP3, RPS15, PLXNA1, AKIRIN2, PPP2R2A, STOML2, VRK1, HDAC6, SMARCE1, HS1BP3, STRN4,
PDPK1, ANLN, FKBP11, POLR2G, DPYSL2, CHKA, TBC1D1, HUWE1, USP9X, ZFR, WDR18, BLOC1S1, WLS, TM9SF2, MRPL13, YIPF4, GTF3C4, PSMA4, FCHO2, MAP2K2, AURKB, DVL2, PTPN2, ABHD12, UBTF,
NOC4L, REXO2, ATG4B, USP3, FAABTP, EIF3A, COPB1, MYO18A, ANAPC7, CAT, SDCBP, HADHA, TPI1, RABGGTA, ATF7, MID1IP1, PES1, PGP, LIG1, ACACA, IGF2R, YTHDF1, AP2S1, YIF1B, VPS52,
RPL26L1, TPT1P8, NOSIP, COX6B1, ADO, RPS16, RRS1, ZC3HC1, MINK1, DDRGK1, PFDN5, NDUFC2-KCTD14, APPL1, DDX47, PUM1, FKBP3, ERGIC1, GOLGA4, HADH, PACS1, RBM28, GABARAPL3, KIDINS220, TFDP3, MIF,
JUP, PRKACB, GNAI2, PCYT1A, RAD23B, TARDBP, FOXK1, CTNNB1, CTNNA1, MRPS9, NDUFB8, RBM3, MPRIP, PPP1R11, SLC4A1AP, IRF2BP2, SNRPD3, ST13P4, NUP153, GIGYF2, GGA1, PDZD8, MAT2B, CASP8, ADD1,
GOLGA2, RNF114, ATL2, CBL, EIF3H, PGD, ITPR1, TAF10, RPRD1B, NME1, RBM7, ZCCHC8, DAP3, RHOA, YTHDC1, RPS20, VPS36, CDC123, DNAJA2, CSRP1, TMCO1, MAPK14, SAMM50, RNH1, GOLPH3L,
TMX3, PARP12, GOLPH3, USP15, AP2B1, PTPN23, CIAPIN1, DDI2, CHMP2A, ATXN10, MFN1, SNRNP200, STAG1, ADRM1, SNX1, FEM1B, DERA, ZC3H18, PPP3CA, SMC6, HGS, EMB, MGST1, RPEL1, PPWD1,
GTPBP4, ARGLU1, ZFP91, SLC39A11, NMD3, ZZEF1, DCK, RAB18, CRAT, SH3GLB1, TRMT2A, MYD88, ABCD3, GSK3B, ARPC2, XPO6, NDUFS4, YY1, PRC1, MORC3, ETFDH, NCOA3, ACTN1, SMG6, GTF3C1,
PDCD5, PIK3R1, NDE1, ABCF2, MAP4K4, NAF1, SLC7A1, SSR3, UQCRC1, KPNB1, CLPTM1, PRDX5, LAMP1, PYCR2, GLO1, ACY1, MED21, INTS5, NDUFA6, AUH, TMEM14B, NOL6, IMPACT, POLA1, EHMT1,
ZC3H14, CROT, ANKRD52, KLC4, SOD2, LTA4H, NVL, PGRMC2, AKT1, POR, VPS13D, PSMD14, HERC2, UBE2S, SF3A3
